Organism: Homo sapiens
Source: ChEA3 tissue library, retina
Content: genes co-expressed with the factor in samples of this tissue

Co-expressed genes (300):
ARMCX4, TM2D3, ZNF382, ZNF419, ZNF663P, CARD8, ZNF649, ZNF529, ZNF599, ZNF224, L3MBTL1, DPY19L3, ZNF154, ZNF776, ZNF83, FAM227A, LLNLF-187D8.1, ZNF549, ZNF558, RPAIN, ANKDD1A, ARPIN, ZNF583, DZANK1, ZNF285,
PARP6, ZNF397, ZNF439, LY6G5B, CEP95, ZNF614, HERC2P9, ZMAT1, ZNF234, PAK1, RP5-981L23.2, ZNF840P, LINC02210, ZNF542P, NEXMIF, MSL1, DET1, LRRC28, TTLL9, RRN3P1, STARD9, SEC61A2, CES4A, ZNF8, HEMK2,
ZNF793, ZNF431, ZNF548, HUNK, ZNF226, ARL10, ZIK1, ZNF605, CECR2, MPHOSPH8, SETD4, ARK2C, IFT20, ZNF135, RP11-437B10.1, RFX7, SRRM4, KRABD5, ZNF286B, NCBP3, ZNF606, GOLGA6L9, ZNF546, EIF4ENIF1, ADCY10P1,
ZNF559, C17orf75, OSGEP, ZNF785, ZNF43, ZNF826P, RAB2B, PKNOX1, ZNF528, ZFP14, GPR137C, ZNF814, TUBGCP4, TMEM170A, LARGE1, EPC1, WSB1, JAM2, POGZ, IKZF4, RIC3, NPIPA1, CACNA1E, KLHL7, GSDMB,
ZNF93, ZNF585A, NHS, HEMK1, ZNF253, ZNF100, ZNF491, MED28, ZNF587, PIK3C3, IPO5P1, SEPTIN7P2, CHRNA7, ZNF160, ZNF493, BRD7, TVP23A, ZNF781, MTND5P1, RALGPS1, DRC8, CBFA2T2, RNPC3, ERVK3-1, RABL2A,
ZCCHC18, ZNF551, CRYZL1, ZNF266, IQCN, YPEL1, ZNF711, ZIC3, GDPD1, ZNF155, CTD-2554C21.2, CFAP70, NREP, PCDH19, RABL2B, ZNF708, NAIP, ZNF616, DNAAF9, SEZ6L, ZNF333, ZNF766, RUFY2, POLR1HASP, SYNRG,
AC024560.3, ZNF610, ALG9, PAXBP1, ASXL3, ICE2, TTC3, LUC7L, ZNF626, BACH2, MTCO3P43, CHRNB4, DDX17, GPR173, CEP43, FBXL20, ZNF23, ZNF765, CEP63, ZNF738, ZNF134, ZNF85, PLCXD1, LUC7L3, VCF2,
ABAT, NOVA2, MRPS31P5, ZNF182, GALNT8, MBTD1, ZNF763, ZNF211, PHC1, ZC3H8, TMEM121B, CLK4, LINS1, DRAXIN, SOCS7, ZNF627, SCN3B, TDRD9, KCNK10, ZNF789, INTS6L, SPIN3, NXF2B, ARIH1, KIAA1755,
SENP7, DAAM1, ZNF726, MSI2, RTL5, TRAPPC13P1, ZNF567, KDM3A, GSTM2, ZBED5, OARD1, ZNF677, NXF4, CDH7, ZNF433, ZNF445, PIAS1, NCALD, ULK2, PRPF38A, KRT9, ZNF430, ZDHHC15, PROCA1, SRSF5,
CASC3, EFHC1, GANC, PLEKHA1, PRR3, FSD2, TCP10L3, TRIM52, ZNF225, MPPED2, HPX, ZNF550, RYR3, SEMA6D, ZKSCAN8, FAR2P2, KMT2E, CTPS2, TBCK, CALCOCO1, ZNF532, SPRY3, NLRP2, FRRS1L, TMEM231,
SLC7A3, RFPL3S, LRRC37B, ZNF461, ZNF624, HMGN1, USP49, SULT1C4, ZNF737, MYEF2, C21orf91, LSAMP, DNAL1, WDR73, TUBE1, DNALI1, LMBR1L, CBLN2, TERF1, ZNF133, RSKR, GRK3, RP4-669P10.19, IFT81, ZCCHC12,
RBM5, HNRNPH3, SCHIP1, VANGL2, RIPOR2, ZNF37BP, USP33, NUDT11, RSRC2, DZIP3, DACH2, ZSCAN30, SCN11A, HNRNPA3, HMGN5, ZNF767P, HERC2P2, ZNF343, WDR19, CDH20, S100PBP, SMIM17, WDR72, PIPOX, ZNF559-ZNF177

Transcription factor: ZNF334 (zinc finger protein 334)
